Organism: Caenorhabditis elegans
Source: WormEnrichr library GO Biological Process GeneRIF Predicted zscore
Set type: genes predicted for the term from their co-expression with genes already linked to it

Genes (200):
dbd-17, snt-4, aexr-3, F40F8.4, C34C12.8, K02F2.5, F16C3.1, VM106R.1, kin-1, unk-1, F22F1.3, aat-5, nssp-64, K09E9.4, ipla-6, K02D10.1, nssp-2, Y15E3A.4, T05H10.8, dop-5, K09E4.4, pde-1, deg-3, lite-1, unc-108,
nlp-13, flp-14, F15A4.5, F58H1.7, flp-8, flp-19, nssp-70, cal-4, gpa-3, pigq-1, nssp-10, C50C3.5, fbxl-1, ZC443.4, flp-12, upp-1, R02F11.2, phat-8, F20A1.4, C03A3.2, seb-3, nlp-1, nlp-3, nlp-99, W01A11.7,
R102.2, xbx-5, abhd-3.1, flp-18, faxc-2, osgn-1, arrd-18, ncs-2, capa-1, pdfr-1, pho-4, wdr-23, srlf-33, nlp-47, F26A3.4, arrd-14, ncx-4, mstr-1, F40H3.1, lgc-50, txt-19, nssp-61, frpr-5, dct-15, clh-2,
F41G3.10, dmsr-1, pgal-1, idpp-16, T09B9.3, nlp-71, pdhk-2, flp-6, Y70G10A.3, mrpl-22, flp-13, nlp-18, nspc-17, R13H4.5, cah-3, camt-1, nlp-8, nhr-138, ZK652.8, nssp-45, mspn-1, F37A8.5, nhr-40, rab-39, Y106G6H.8,
F28C1.3, mop-25.1, let-756, mef-2, rpia-1, C02B8.12, DH11.5, ubc-13, cex-2, cha-1, ndnf-1, flp-7, T12A7.2, F32B5.6, flp-9, nssp-52, flp-24, dop-2, daf-4, C04E6.7, alh-5, nlp-14, F35B12.9, ckr-2, T27A10.2,
sup-1, trk-1, sbt-1, B0294.1, ins-4, mec-18, nhr-105, pde-4, W05F2.7, frpr-2, Y105C5A.15, flp-28, flp-17, srsy-2, got-2.2, abts-3, kcnl-1, F25B4.7, ceh-23, exos-4.1, mboa-2, nlp-80, sir-2.2, M04D8.7, glb-24,
glb-13, unc-94, nhr-4, pdf-2, Y69A2AR.22, ran-4, pde-3, snet-1, famh-136, droe-4, egl-21, R13H7.2, ric-7, pas-2, flp-3, npr-28, ilcr-1, sfxn-1.5, nep-11, drn-1, T07F12.4, cpx-2, ZK673.2, marb-1, pghm-1,
daf-5, F02C12.2, flp-11, flp-2, pqn-25, frm-10, paqr-1, nhr-120, F21D12.3, pdf-1, C34B4.2, F38B2.2, ZC581.9, T22F7.4, nssp-80, scl-3, flp-15, xbx-9, prdx-2, flp-4, klu-2, ZK470.2, F28B3.6, hlh-11, snt-5

Gene list: response to misfolded protein (GO:0051788)
